# early viral transcription

Organism: Homo sapiens
Source: Gene Ontology annotations
Aspect: biological process
Evidence codes: IDA direct assay

The first phase of viral transcription that occurs after entry of the virus into the host cell, but prior to viral genome replication. It involves the transcription of genes for non-structural proteins, and for lytic viruses, the early gene products are involved in establishing control over the host cell.

Genes annotated directly (2):
- CCNT2 (cyclin T2): involved in, IDA PMID:21509660
- MON1B (MON1 vesicular trafficking associated B): involved in, IDA PMID:21509660

Identifier: GO:0019085
Parent terms: is a viral transcription
